Gene set: SW403
Species: Homo sapiens
Database: Harmonizome dataset CCLE Cell Line Gene CNV Profiles
Set type: cell line
Association: gene-cell line associations by copy number variation of gene across cell lines
Measurement: copy number variation by microarray

High copy number (568):
GJB2, FAM216B, TSC22D1-AS1, THSD1, SUGT1P3, INTS6, LINC00571, WBP4, SERTM1, RGCC, DGKH, STOML3, ALG11, RNU6-64P, LINC00366, OLFM4, MIR4305, TNFSF11, MRPS31P5, NAA16, POSTN, TSC22D1, KBTBD7, PCDH8, TDRD3,
NRAD1, TMEM272, SMIM2-IT1, VWA8, WDFY2, DCLK1, AKAP11, DIAPH3-AS2, DIAPH3-AS1, NEK3, NEK5, MIR320D1, ENOX1, SUPT20H, SMAD9, LINC00558, EXOSC8, CKAP2, VPS36, OR7E37P, KBTBD6, MIR621, SERP2, DIAPH3, LINC00457,
MAB21L1, UTP14C, PROSER1, RFC3, UFM1, MTRF1, MIR5693, TPTE2P5, CCNA1, ATP7B, GJB6, VWA8-AS1, MIR759, PCDH20, MIR1297, FAM124A, CSNK1A1L, SLC25A15, NHLRC3, LINC00547, LINC00548, SOHLH2, MIR4703, MIR3169, SUGT1,
MIR5007, MRPS31, CCDC122, CCDC70, SPART-AS1, CNMD, PRR20E, PRR20D, LINC00332, MIR5006, PRR20A, DHRS12, LHFPL6, COG6, GJA3, LACC1, NBEA, PRR20B, FREM2, PRR20C, SERPINE3, SPART, ALG5, TRPC4, RFXAP,
DLEU7, DLEU7-AS1, RNASEH2B-AS1, RNASEH2B, FOXO1, LINC00598, ELF1, MPHOSPH8, ZMYM2, PSPC1, ZMYM5, TPTE2P3, DNAJC15, PCCA-AS1, TMTC4, GGACT, MIR2681, ARGLU1-DT, ITGBL1, LINC00460, EFNB2, ARGLU1, MIR4705, SPATA13-AS1, RNU6-67P,
METTL21C, LINC00424, SGCG, MIR2276, TPP2, ZDHHC20, MICU2, LINC00327, C1QTNF9B, PCOTH, BASP1P1, SAP18, SKA3, MRPL57, SPATA13, MIPEP, SACS, LATS2, FGF9, XPO4, EEF1AKMT1, ABHD13, EPSTI1, MIPEPP3, HNRNPA1L2,
CTAGE10P, LINC00343, DAOA, DAOA-AS1, LIG4, PCDH17, IL17D, CRYL1, IFT88, FGF14-IT1, FGF14-AS2, NALCN-AS1, RNF113B, MIR3170, STK24, TEX30, POGLUT2, LRTM3, BIVM, BIVM-ERCC5, METTL21EP, ERCC5, SLC10A2, TRIM13, KCNRG,
MIR3613, SPRYD7, MIR548AS, RNU6-71P, RNU6-76P, KL, STARD13-AS, GUCY1B2, LINC00423, GPR183, GPR18, ZIC5, ZIC2, LINC00443, PCCA, TNFRSF19, RNU6-53P, TNFSF13B, HMGB1, MIR4306, FKSG29, MIR623, USPL1, CLYBL, BORA,
DIS3, MZT1, PIBF1, CCDC169-SOHLH2, CCDC169, UBAC2-AS1, UBAC2, LRRC36, ALOX5AP, UBL3, LINC00544, LINC00297, KATNAL1, STARD13, SLC15A1, IPO5, COL4A2, RAB20, NAXD, COL4A2-AS1, CARS2, NALCN, DOCK9, KLF5, CLDN10-AS1,
NALF1, IRS2, DLEU2, FARP1, MYO16-AS1, MYO16, CLDN10, DZIP1, DNAJC3, CLEC18B, COL4A1, FGF14, TM9SF2, UGGT2, HS6ST3, SYTL5, TMEM132C, MIR4499, CCDC7, EEF1DP3, LOC283922, CFH, LINC00550, ATXN8OS, TUBA3C,
RNU6-52P, LINC00442, LINC00348, PCDH9-AS3, PCDH9-AS2, SLITRK1, LINC00421, ANKRD26P3, GAS6-DT, GAS6, LINC00331, EDNRB, MIR3665, SCEL, LINC00446, SLAIN1, ACOD1, BTF3P11, SWINGN, LINC00552, GRK1, TMEM255B, GAS6-AS1, ATP4B, FBXL3,
CLN5, NDFIP2-AS1, RBM26-AS1, MYCBP2-AS1, RNU6-69P, CHAMP1, POU4F1, OBI1, KLHL1, ANKRD20A9P, SLITRK6, KCTD12, MYCBP2, LINC00333, C1QTNF9, TFDP1, RBM26, NDFIP2, SPRY2, AMER2, CTAGE11P, CDC16, UPF3A, TPTE2, LINC00381,
UCHL3, LAMP1, GRTP1, CUL4A, LINC00347, DCUN1D2, SLC9D1, SPACA7, LMO7DN, SOX1, TPTE2P1, PABPC3, LINC00351, SHISA2, RNF6, CDK8, ATP12A, TUBGCP3, LMO7, PARP4, ADPRHL1, CPAP, ATP11AUN, TEX29, MCF2L-AS1,
PRSS3, OR7E156P, OBI1-AS1, GPR12, WASF3, TBC1D4, LINC00426, MTMR6, DACH1, PROZ, F10, F7, LRCH1, PCID2, LINC00433, ARHGEF7, RNF17, NUP58, TPTE2P6, ING1, PRECSIT, ANKRD10, AXDND1, SOAT1, COMMD6,
RASA3, LINC00353, TM4SF20, ZAR1L, SLITRK5, MIR4500, N4BP2L1, MICOS10P1, N4BP2L2-IT2, N4BP2L2, MIR4500HG, KLF12, GPR180, BRCA2, PDS5B, TPSG1, CACNA1H, TPSB2, TPSAB1, BAIAP3, GNPTG, TSR3, UBE2I, TPSD1, DCT,
TGDS, C1QTNF8, SOX21, GPC6-AS2, SSTR5-AS1, SSTR5, SOX8, LMF1, SLC7A1, ATP8A2, CRAMP1, MEDAG, LINC00559, ABCC4, UNKL, MTUS2-AS1, TEX26-AS1, LINC00398, ITPR2, PCDH9, HSPH1, TMEM204, MIR3177, JPT2, RNU6-78P,
UQCC4, RXFP2, ANTKMT, METRN, CIAO3, CCDC78, HAGHL, FAM234A, ARHGDIG, RGS11, PRR25, GNG13, MIR662, CHTF18, RPUSD1, GPC5-AS1, MIR622, IFT140, MPG, CLCN7, CCDC154, FBXL16, PRSS27, MTRNR2L4, OR2C1,
ZSCAN32, ZNF174, NAA60, ZNF597, C16orf90, PDIA2, MSLN, NHLRC4, SNORD60, RAB26, MIR4516, MIR3180-5, NLRC3, PIGQ, MIR3176, PRR35, NME4, PGAP6, LOC100134368, AXIN1, MIR5587, DECR2, LINC00235, CAPN15, TELO2,
PTX4, HAGH, NUBP2, IGFALS, SPSB3, EME2, MRPS34, NME3, MIR1225, MAPK8IP3, WFIKKN1, METTL26, MCRIP2, WDR90, STUB1, RHBDL1, WDR24, RHOT2, JMJD8, TBC1D24, TEDC2, NTN3, MIR3178, CEMP1, AMDHD2,
ATP6V0C, CCNF, ABCA17P, MEFV, OR1F2P, ZNF200, OR1F1, IFT38, ZNF75A, LINC00921, ZNF263, TIGD7, PKD1, MLST8, TRAF7, CASKIN1, SNORA10, RPS2, SNORA78, SNHG9, SNORA64, LUC7L, MSRB1, NDUFB10, RPL3L,
ZNF598, SYNGR3, NHERF2, NTHL1, NPW, GFER, HS3ST6, TBL3, RNF151, NOXO1, FAHD1, LINC00254, SLX4, MEIOB, DNASE1, MRPL28, RAB11FIP3, TEX26, LINC00410, E4F1, DNASE1L2, ECI1, PGP, BRICD5, ZSCAN10,
ZNF213, ZNF205, ZNF205-AS1, PRSS21, SRRM2, ELOB, PRSS30P, FLYWCH2, PRSS41, ZG16B, PRSS33, FLYWCH1, KREMEN2, SRRM2-AS1, RAB40C, PRSS22, MCF2L, POLR3K, MIR3677, RNPS1, MIR4717, MIR940, ABCA3, TNFRSF12A, HCFC1R1,
CLDN6, CLDN9, PKMYT1, PAQR4, GREP1, LOC100128770, BICDL2, THOC6, MMP25, TSC2, IL32, CREBBP, TRAP1, LINC00379, B3GLCT, SNRNP25, NPRL3, FRY

Low copy number (182):
HDGFL2 SLC22A10 SH3D19 STPG2 RAB8B UBXN6 SMAD4 CNBD1 PRG1 GOLGA8S MYOF CD177 PSG2 FAM193A TNIP2 RBM33 CCDC158 RNF4 OR4M1 OR4K1 OR4K2 CES3 MACROD2-AS1 CFAP99 OR4Q3
CLEC18A OR4K5 RSU1 CHL1 MFAP2 ZFYVE28 PDXDC2P-NPIPB14P PSG5 MST1P2 SBF1 RBFOX1 CROCCP2 PPP6R2 OR4N2 CCDC144BP FAM106A NBPF1 DYRK2 LRRC10 MIR3913-1 MIR3913-2 CCT2 MIR1279 LYZ YEATS4
CAND1 RORA AMY2A LLPH CPSF6 TXLNB LOC100507250 SLC35E3 SNORA70G RAP1B RPSAP52 HELB PTPRB TMBIM4 KCNMB4 BEST3 CNOT2 CPM NUP107 MDM2 TIMM23 GSTT4 HSF2BP IRAK3 TBC1D30
MSRB3 LINC02389 KIAA1217 LOC392196 ZNF705D IFNG IL26 SAXO6 IL22 HMGA2 ZFC3H1 THAP2 TRIM16 LEMD3 WIF1 PTPRR FAABTP MRS2P2 TBC1D15 RAB3IP TSPAN8 USP32P2 PHETA1 RAB21 TRHDE-AS1
USP30-AS1 CUX2 SH2B3 USP17L7 USP17L2 AP2B1 FAM66D ALKBH2 USP30 LOC100133267 DEFB130A MYL2 VHRT TRHDE FOXN4 UNG LGALS9C KCTD10 FRS2 DAO SVOP PPP1CC UBE3B MMAB HVCN1
TCTN1 LGR5 SART3 ISCU FICD TMEM119 CORO1C SELPLG GIT2 CCDC63 ANAPC7 RAD9B ARPC3 ATP2A2 VPS29 FAM216A GPN3 ATXN7L3B IFT81 ANKRD13A C12orf76 LOC100507377 MVK ASCL1 MIR135A2
APPL2 MIR4497 NOPCHAP1 FAM222A-AS1 FAM222A PPTC7 TMEM263 CRY1 RIC8B TCHP SSH1 C12orf75 FGF12 HCFC2 CAPS2 TCP11L2 TRPV4 MTERF2 LOC100505978 GLTP GLIPR1L1 KRR1 GLIPR1 KCNC2 MIR3652
UQCC6 HSP90B1 TDG NFYB GLT8D2 NT5DC3 C12orf42
